Gene list: Vascular Smooth Muscle Cell Of bladder - Urinary Bladder
Species: Homo sapiens
Database: Enrichr library HuBMAP ASCTplusB augmented 2022
Set type: marker genes of a cell type
Resource: https://hubmapconsortium.github.io/ccf-asct-reporter/

Genes (102):
AC025335.1, ACTA2-AS1, ACTR8, AFF1, ANKFY1, CABP4, CCR10, CDC42EP2, CDH7, CH507-42P11.8, CORO6, CPEB1, CRPPA, CTHRC1, DCUN1D2, DDAH2, DDI2, DENND2A, DGKE, DGLUCY, DPY19L2P2, EIF5AL1, ELFN1, FAAP20, FAM131A,
FAM27E3, FBXO10, FBXO27, FCGRT, FNDC4, FYN, FZD9, GATM, GFRA3, GHDC, GPER1, H2AC6, H2BC12L, H2BC6, HACD4, HSP90AB2P, IGFBP4, IKZF3, IRF7, IRGQ, KHDC1, KLF8, KLHDC8B, KMT2E, LHX6,
LIPG, LOXL3, MCAM, MICA, MRTFB, MTARC1, MYH10, NLRX1, NME3, NSUN5P1, PARP15, PDZD2, PGAP2, PGBD1, PLEKHA4, PMS2P3, POLR1HASP, POLR2J3, PPP1R3G, PRKY, RAMP1, RARRES1, RFLNB, RNF123, RP11-136C24.3,
RP11-47I22.4, RTKN, SAMHD1, SERPINB1, SERPINB9, SERPINH1, SOCS2, SUSD3, TAF10, TIE1, TMEM25, TOP6BL, TP53I13, TPTEP1, TTC36, UBE2D4, VPS53, WIPF3, XKR9, ZBED5, ZC2HC1C, ZFP3, ZKSCAN3, ZNF114, ZNF347,
ZNF417, ZNF572
